# triple-a syndrome

Organism: Homo sapiens
Source: Harmonizome dataset DISEASES Text-mining Gene-Disease Association Evidence Scores
Set type: disease
Association: gene-disease associations from automated text-mining of biomedical literature
Measurement: association by text-mining

OMIM mapping confirmed by DO. [SN]. (Human Disease Ontology, DOID_0050602)

Genes (46):
AAAS MC2R BRWD1 POMC IPO11 NDC1 GMPPA SMARCD1 SMARCD2 SCARA3 KRT81 GMPPB UBE2E3 SMARCC2 SMARCD3 KRT86 IPO7 NUP62 APTX LIG1 SMARCC1 NUDT1 ACD LHX4 TAC3
SPTLC1 SNRPA DUSP1 TACR3 SOX3 NR0B1 MRAP PROKR2 HESX1 DHCR24 PROP1 PROK2 KISS1R STAR UBE2H GNRHR SP6 BNIP3 SCN8A SMARCA4 FOXM1
